# MP_ABNORMAL_PRECHORDAL_PLATE_MORPHOLOGY

Organism: Mus musculus
Source: MSigDB 2026.2.Mm, Mammalian Phenotype Ontology

any structural anomaly of the horseshoe-shaped thickening of the endoderm at the cranial (rostral) end of the primitive streak formed by the involution of Spemann's organizer cells which, together with the notochord, induces the formation of the neural plate from the overlying ectodermal cells and contributes mesodermal type cells to the surrounding tissue

Members (9):
- Cnbp (cellular nucleic acid binding protein)
- Cripto (cripto, EGF-CFC family member)
- Hira (histone cell cycle regulator)
- Lias (lipoic acid synthetase)
- Nodal (nodal growth differentiation factor)
- Ovol2 (ovo like zinc finger 2)
- Ssbp3 (single-stranded DNA binding protein 3)
- T (brachyury, T-box transcription factor T)
- Zic2 (zinc finger protein of the cerebellum 2)

Exact source: MP:0004387
